# morphogenesis of a polarized epithelium (GO:0001738)

Organism: Homo sapiens
Source: miEAA, GO Annotations indirect mature

microRNAs (248):
hsa-let-7a-5p, hsa-let-7b-5p, hsa-let-7c-5p, hsa-let-7i-3p, hsa-miR-1-3p, hsa-miR-100-5p, hsa-miR-10a-5p, hsa-miR-10b-5p, hsa-miR-1180-3p, hsa-miR-1200, hsa-miR-1202, hsa-miR-1226-3p, hsa-miR-1227-3p, hsa-miR-124-3p, hsa-miR-1264, hsa-miR-127-5p, hsa-miR-1275, hsa-miR-1283, hsa-miR-1295a, hsa-miR-1298-5p, hsa-miR-1303, hsa-miR-1307-3p, hsa-miR-143-5p, hsa-miR-145-5p, hsa-miR-148b-3p,
hsa-miR-149-5p, hsa-miR-150-5p, hsa-miR-152-5p, hsa-miR-16-5p, hsa-miR-182-3p, hsa-miR-18a-5p, hsa-miR-18b-5p, hsa-miR-191-3p, hsa-miR-192-3p, hsa-miR-193b-3p, hsa-miR-196a-5p, hsa-miR-197-3p, hsa-miR-19a-3p, hsa-miR-19b-3p, hsa-miR-205-5p, hsa-miR-214-5p, hsa-miR-216a-5p, hsa-miR-218-5p, hsa-miR-22-3p, hsa-miR-221-3p, hsa-miR-222-3p, hsa-miR-24-3p, hsa-miR-2467-5p, hsa-miR-25-3p, hsa-miR-3123,
hsa-miR-3159, hsa-miR-3176, hsa-miR-3184-3p, hsa-miR-3188, hsa-miR-3194-5p, hsa-miR-320a-3p, hsa-miR-320e, hsa-miR-324-5p, hsa-miR-326, hsa-miR-329-5p, hsa-miR-331-3p, hsa-miR-331-5p, hsa-miR-33a-5p, hsa-miR-33b-5p, hsa-miR-342-3p, hsa-miR-34a-5p, hsa-miR-3529-3p, hsa-miR-361-5p, hsa-miR-3611, hsa-miR-3613-3p, hsa-miR-3618, hsa-miR-3650, hsa-miR-3658, hsa-miR-3680-3p, hsa-miR-3685,
hsa-miR-371a-5p, hsa-miR-371b-5p, hsa-miR-372-5p, hsa-miR-373-5p, hsa-miR-378a-3p, hsa-miR-382-3p, hsa-miR-384, hsa-miR-3912-3p, hsa-miR-3925-5p, hsa-miR-3927-5p, hsa-miR-3972, hsa-miR-3973, hsa-miR-3975, hsa-miR-412-3p, hsa-miR-423-5p, hsa-miR-4260, hsa-miR-4282, hsa-miR-4284, hsa-miR-4289, hsa-miR-4316, hsa-miR-432-3p, hsa-miR-4324, hsa-miR-4328, hsa-miR-4432, hsa-miR-4438,
hsa-miR-4464, hsa-miR-4477a, hsa-miR-4486, hsa-miR-450a-2-3p, hsa-miR-450b-5p, hsa-miR-4517, hsa-miR-4525, hsa-miR-455-3p, hsa-miR-455-5p, hsa-miR-4649-5p, hsa-miR-4665-5p, hsa-miR-4672, hsa-miR-4678, hsa-miR-4688, hsa-miR-4698, hsa-miR-4699-5p, hsa-miR-4720-3p, hsa-miR-4723-5p, hsa-miR-4735-3p, hsa-miR-4743-5p, hsa-miR-4748, hsa-miR-4755-3p, hsa-miR-4761-5p, hsa-miR-4776-3p, hsa-miR-4781-3p,
hsa-miR-4793-3p, hsa-miR-4793-5p, hsa-miR-4797-5p, hsa-miR-4804-3p, hsa-miR-484, hsa-miR-485-5p, hsa-miR-490-3p, hsa-miR-493-3p, hsa-miR-493-5p, hsa-miR-499a-5p, hsa-miR-5006-5p, hsa-miR-501-5p, hsa-miR-5010-5p, hsa-miR-506-3p, hsa-miR-507, hsa-miR-508-5p, hsa-miR-517-5p, hsa-miR-517c-3p, hsa-miR-518d-5p, hsa-miR-518e-5p, hsa-miR-518f-5p, hsa-miR-5195-3p, hsa-miR-5196-3p, hsa-miR-519a-3p, hsa-miR-519a-5p,
hsa-miR-519b-3p, hsa-miR-519b-5p, hsa-miR-519c-5p, hsa-miR-520c-5p, hsa-miR-520g-3p, hsa-miR-520g-5p, hsa-miR-520h, hsa-miR-522-5p, hsa-miR-523-5p, hsa-miR-524-3p, hsa-miR-525-3p, hsa-miR-526a-5p, hsa-miR-539-5p, hsa-miR-544a, hsa-miR-544b, hsa-miR-548aa, hsa-miR-548ac, hsa-miR-548ap-3p, hsa-miR-548av-5p, hsa-miR-548bb-3p, hsa-miR-548d-3p, hsa-miR-548h-3p, hsa-miR-548k, hsa-miR-548l, hsa-miR-548n,
hsa-miR-548t-3p, hsa-miR-548z, hsa-miR-557, hsa-miR-5572, hsa-miR-5681a, hsa-miR-5693, hsa-miR-5698, hsa-miR-5702, hsa-miR-589-3p, hsa-miR-597-3p, hsa-miR-605-5p, hsa-miR-6134, hsa-miR-616-5p, hsa-miR-619-5p, hsa-miR-621, hsa-miR-626, hsa-miR-636, hsa-miR-644a, hsa-miR-6499-3p, hsa-miR-6504-3p, hsa-miR-6507-3p, hsa-miR-6507-5p, hsa-miR-6510-3p, hsa-miR-6512-3p, hsa-miR-6514-3p,
hsa-miR-652-3p, hsa-miR-661, hsa-miR-6720-5p, hsa-miR-6729-5p, hsa-miR-6738-3p, hsa-miR-6743-5p, hsa-miR-6751-5p, hsa-miR-6768-5p, hsa-miR-6772-5p, hsa-miR-6776-5p, hsa-miR-6778-3p, hsa-miR-6803-5p, hsa-miR-6811-3p, hsa-miR-6814-5p, hsa-miR-6819-3p, hsa-miR-6847-3p, hsa-miR-6849-3p, hsa-miR-6867-5p, hsa-miR-6870-3p, hsa-miR-6870-5p, hsa-miR-6872-3p, hsa-miR-6876-3p, hsa-miR-6877-3p, hsa-miR-6884-5p, hsa-miR-7-1-3p,
hsa-miR-7-2-3p, hsa-miR-7109-5p, hsa-miR-7111-5p, hsa-miR-7151-3p, hsa-miR-744-5p, hsa-miR-766-3p, hsa-miR-769-3p, hsa-miR-7703, hsa-miR-7854-3p, hsa-miR-7856-5p, hsa-miR-7977, hsa-miR-8054, hsa-miR-8063, hsa-miR-8087, hsa-miR-877-3p, hsa-miR-877-5p, hsa-miR-92a-3p, hsa-miR-93-3p, hsa-miR-935, hsa-miR-937-5p, hsa-miR-939-3p, hsa-miR-99b-3p, hsa-miR-99b-5p
